Flexion contracture of the knee
Homo sapiens, Enrichr library DisGeNET

Set type: genes associated with a disease
Resource: https://www.disgenet.org

Genes (38):
- PLOD2 (procollagen-lysine,2-oxoglutarate 5-dioxygenase 2)
- PIEZO2 (piezo type mechanosensitive ion channel component 2)
- MYH3 (myosin heavy chain 3)
- TRIM2 (tripartite motif containing 2)
- RUBCN (rubicon autophagy regulator)
- DDR2 (discoidin domain receptor tyrosine kinase 2)
- RPL10 (ribosomal protein L10)
- COL12A1 (collagen type XII alpha 1 chain)
- DPM1 (dolichyl-phosphate mannosyltransferase subunit 1, catalytic)
- NALCN (sodium leak channel, non-selective)
- PIK3R2 (phosphoinositide-3-kinase regulatory subunit 2)
- CPT2 (carnitine palmitoyltransferase 2)
- ESCO2 (establishment of sister chromatid cohesion N-acetyltransferase 2)
- ATP6V1E1 (ATPase H+ transporting V1 subunit E1)
- RNU4ATAC (RNA, U4atac small nuclear)
- ERCC6 (ERCC excision repair 6, chromatin remodeling factor)
- SCARF2 (scavenger receptor class F member 2)
- PTDSS1 (phosphatidylserine synthase 1)
- SRD5A3 (steroid 5 alpha-reductase 3)
- ANKLE2 (ankyrin repeat and LEM domain containing 2)
- LIFR (LIF receptor subunit alpha)
- FLNA (filamin A)
- PTH1R (parathyroid hormone 1 receptor)
- BAG3 (BAG cochaperone 3)
- FKBP10 (FKBP prolyl isomerase 10)
- CNTNAP1 (contactin associated protein 1)
- LGI4 (leucine rich repeat LGI family member 4)
- ZBTB20 (zinc finger and BTB domain containing 20)
- NT5C2 (5'-nucleotidase, cytosolic II)
- COL6A1 (collagen type VI alpha 1 chain)
- GJB2 (gap junction protein beta 2)
- TRPV4 (transient receptor potential cation channel subfamily V member 4)
- COL6A2 (collagen type VI alpha 2 chain)
- SLC18A3 (solute carrier family 18 member A3)
- PIGY (phosphatidylinositol glycan anchor biosynthesis class Y)
- C19orf12 (chromosome 19 open reading frame 12)
- KAT6B (lysine acetyltransferase 6B)
- COL6A3 (collagen type VI alpha 3 chain)
